regulation of muscle adaptation
Mus musculus, Gene Ontology annotations

Any process that modulates the frequency, rate or extent of muscle adaptation.

Identifier: GO:0043502
Parent terms: is a regulation of response to stimulus; is a regulation of muscle system process
Regulates: regulates muscle adaptation
Child terms with annotated genes: regulation of cardiac muscle hypertrophy (90); regulation of cardiac muscle adaptation (12); regulation of skeletal muscle adaptation (16); regulation of muscle atrophy (5); regulation of muscle hyperplasia (3); positive regulation of muscle adaptation (8); negative regulation of muscle adaptation (13); response to muscle activity involved in regulation of muscle adaptation (7); response to electrical stimulus involved in regulation of muscle adaptation (3); response to denervation involved in regulation of muscle adaptation (9)
Aspect: biological process
Evidence codes: IEA electronic annotation

Genes annotated directly (1):
- Fbxo32 (F-box protein 32): involved in, IEA

Further genes annotated to more specific terms (120):
Rbm10, Myocd, Glrx3, Pak1, Jarid2, Prkag3, Dmd, Myh7, Nol3, Pde5a, Igf1, Nfatc3, Mef2a, Smad4, Gata5, Mef2c, Gtf2i, Rgs2, Ece1, Il10ra, Tnni1, Bmp10, Nos3, Pparg, Hand2,
Foxp1, Mtpn, Pde9a, Adra1b, Hdac4, Errfi1, Ppp3ca, Ctdp1, Zfp418, Agt, Mlip, Nfatc1, Dag1, Gtf2ird2, Il10, Pin1, Slc9a1, Becn1, Trim63, Fdps, Srl, G6pd2, Atp2a2, Adra1a, Cdk9,
Acacb, Tead1, Adrb1, Atp2b4, Nr4a3, Mrtfa, Parp2, Foxo3, Gdf1, Ccn4, Pin1rt1, Pi16, Casq1, Igfbp5, Rgs4, Rock2, Gtf2ird1, Selenon, Mtor, Klf4, Kcnn4, Hamp, Nr3c1, Ep300, Twf1,
Trpc3, Gsk3a, Ppara, Adk, Akap6, Camk2d, Tnnt1, Yy1, Stub1, Trip10, Hamp2, Myog, Mrgprd, Mymk, Foxo1, Cers1, Parp1, Smad3, Jund, Gsn, P2rx4, Sirt1, Scn5a, Gsk3b, Notch1,
Prkca, Tomm70a, Aif1, Tnfrsf1b, Rock1, Edn1, Cav3, Adcy10, Lmna, Akap1, Ddx39b, Cmya5, G6pdx, Tnnc1, Oga, Actn3, Lmcd1, Slc25a4, Tnfrsf1a, Ptk2
